Disease: nasopharynx carcinoma
Species: Saccharomyces cerevisiae S288C
Database: Alliance of Genome Resources disease annotations
Description: A pharynx cancer that is located in the nasopharynx, the uppermost region of the pharynx or throat, where the nasal passages and auditory tubes join the remainder of the upper respiratory tract.
Identifier: DOID:9261
Synonyms: cancer of nasopharynx; cancer of the nasopharynx; malignant nasopharyngeal tumor; malignant neoplasm of nasopharynx; nasopharyngeal cancer; nasopharyngeal cancers
Parent terms: is a respiratory system cancer; is a pharynx cancer; is a carcinoma; is a Nasopharyngeal Neoplasms
Evidence codes: IEA electronic annotation

Associated genes (14):
- BUD2 (GTPase-activating protein BUD2): marker via orthology, IEA based on DAB2IP (Hsa)
- CPR1 (peptidylprolyl isomerase CPR1): marker via orthology, IEA based on PPIA (Hsa)
- CPR3 (peptidylprolyl isomerase CPR3): marker via orthology, IEA based on PPIA (Hsa)
- EST2 (telomerase reverse transcriptase): marker via orthology, IEA based on TERT (Hsa)
- HOG1 (mitogen-activated protein kinase HOG1): implicated via orthology, IEA based on MAPK14 (Hsa)
- MEC1 (protein kinase MEC1): marker via orthology, IEA based on ATR (Hsa)
- RAD4 (Rad4p): implicated via orthology, IEA based on XPC (Hsa)
- RAD52 (recombinase RAD52): marker via orthology, IEA based on RAD52 (Hsa)
- SMD1 (mRNA splicing protein SMD1): marker via orthology, IEA based on SNRPD1 (Hsa)
- SME1 (mRNA splicing protein SME1): marker via orthology, IEA based on SNRPE (Hsa)
- SMX2 (mRNA splicing protein SMX2): marker via orthology, IEA based on SNRPG (Hsa)
- SMX3 (mRNA splicing protein SMX3): marker via orthology, IEA based on SNRPF (Hsa)
- SWT21 (Swt21p): marker via orthology, IEA based on WRAP53 (Hsa)
- TEL1 (DNA-binding protein kinase TEL1): marker via orthology, IEA based on ATM (Hsa)
